Organism: Homo sapiens
Source: GenCC gene-disease validity submissions

Genes (1):
- F12 (coagulation factor XII): definitive (autosomal recessive, ClinGen) PMID:15205584 PMID:15351846; strong (autosomal recessive, Labcorp Genetics (formerly Invitae)) PMID:234000 PMID:9354665; supportive (autosomal recessive, Orphanet) PMID:20386432 PMID:22043782

Disease: congenital factor XII deficiency
Identifier: MONDO:0009315
